Organism: Homo sapiens
Source: miEAA, miRTarBase mature

microRNAs (1):
hsa-miR-124-3p

microRNA set: TYK2
